Organism: Mus musculus
Source: Gene Ontology annotations
Aspect: biological process
Evidence codes: IDA direct assay; IGI genetic interaction; IMP mutant phenotype

Genes annotated directly (6):
- Kdr (kinase insert domain protein receptor): acts upstream of or within, IGI with Flt1 PMID:22426483
- Bak1 (BCL2-antagonist/killer 1): acts upstream of or within, IGI with Bax PMID:15955981
- Flt1 (FMS-like tyrosine kinase 1): acts upstream of or within, IGI with Kdr PMID:22426483
- Bax (BCL2-associated X protein): acts upstream of or within, IGI with Bak1 PMID:15955981
- Mir23a (microRNA 23a): acts upstream of or within, IDA PMID:24101522
- Hmgn1 (high mobility group nucleosomal binding domain 1): acts upstream of or within, IMP PMID:16466397

GO term: post-embryonic camera-type eye morphogenesis
The process in which the anatomical structures of the eye are generated and organized during post-embryonic development.
Identifier: GO:0048597
Synonyms: post-embryonic camera-style eye morphogenesis
Parent terms: is a post-embryonic eye morphogenesis; part of post-embryonic camera-type eye development; part of camera-type eye morphogenesis
